phosphatidylcholine synthase activity
Pseudomonas aeruginosa PAO1, Gene Ontology annotations

Catalysis of the reaction: CDP-diacylglycerol + choline = 1,2-diacyl-sn-glycero-3-phosphocholine + CMP + H+.

Identifier: GO:0050520
Parent terms: is a phosphotransferase activity, for other substituted phosphate groups
Aspect: molecular function
Evidence codes: IDA direct assay; IEA electronic annotation; IMP mutant phenotype

Genes annotated directly (1):
- pcs (phosphatidylcholine synthase): enables, IDA PMID:12169604; IMP PMID:12169604; IDA PMID:14663079; IMP PMID:22363496; 1 more
